Organism: Drosophila melanogaster
Source: Gene Ontology annotations
Aspect: cellular component
Evidence codes: IBA biological aspect of ancestor; IEA electronic annotation

Genes annotated directly (3):
- CG1074 (uncharacterized protein): part of, IEA
- CG4045 (uncharacterized protein): part of, IBA
- wuho (wuho): part of, IBA

Further genes annotated to more specific terms (3):
- Trmt112
- Trmt6
- Trmt61

GO term: tRNA methyltransferase complex
A multimeric protein complex involved in the methylation of specific nucleotides in tRNA.
Identifier: GO:0043527
Parent terms: is a methyltransferase complex
Child terms with annotated genes: tRNA (m1A) methyltransferase complex (2); tRNA (m2G10) methyltransferase complex (2); tRNA (m7G46) methyltransferase complex (2)
